Gene list: LINC01632
Species: Homo sapiens
Database: Enrichr library lncHUB lncRNA Co-Expression
Set type: genes whose expression correlates most with the named gene across public RNA-seq samples
Resource: https://amp.pharm.mssm.edu/lnchub/

Genes (100):
A1CF AADAC ABCB11 ABCC2 ABCG8 ABHD1 ADCY10 ADH1B ADH4 ADH6 AFMID AGMO AKR1C8 ALAD ALDH1L1 ANGPTL3 AOX1 APCS APOC4 AQP9 ASGR1 ASPSCR1 C4BPA C4BPB C8A
CA5A CDO1 CFHR2 CFHR5 CILK1 COQ8A CPB2 CPN2 CYP2C9 CYP2E1 CYP3A4 CYP3A43 CYP8B1 DCXR ECI2 EPHX1 F5 FAM8A1 FBXO31 FBXW10 FMO5 FOXD4L5 GALR3 GJB1 GLUL
GOLGA6A GOLGA6B HGD HJV HLF HPD HSD11B1 HSDL2 IQCH KCNU1 LY6G6E LY6G6F MASP2 MAT1A MBL2 MBNL3 MLXIPL MTTP NADK2 NAGS NKD1 NR1I3 OSGIN1 OTOG PAGE4
PAH PCYT2 PLG PPP1R3G PROC PROX1 RGSL1 RHBG RHOBTB1 SEC16B SERPINC1 SERPIND1 SLC13A5 SLC16A11 SLC17A2 SLC27A5 SLC2A2 SLC30A10 SLCO1B3 SLCO1B3-SLCO1B7 TERB2 TEX56P TTPA UGT1A4 ZNF648
